DOVITINIB
Homo sapiens, Harmonizome dataset DGIdb Drug Targets 2026

Link: https://dgidb.org/results?searchType=drug&searchTerms=DOVITINIB
Set type: drug
Association: protein-drug associations by data aggregation and curation
Measurement: association by data aggregation

Genes (91):
- UPF1 (UPF1 RNA helicase and ATPase)
- FGF3 (fibroblast growth factor 3)
- FGF4 (fibroblast growth factor 4)
- FGFR2 (fibroblast growth factor receptor 2)
- CAMKK2 (calcium/calmodulin dependent protein kinase kinase 2)
- FGFR3 (fibroblast growth factor receptor 3)
- MAP3K10 (mitogen-activated protein kinase kinase kinase 10)
- CFLAR (CASP8 and FADD like apoptosis regulator)
- TSSK1B (testis specific serine kinase 1B)
- MARK4 (microtubule affinity regulating kinase 4)
- RPS6KA5 (ribosomal protein S6 kinase A5)
- NEK4 (NIMA related kinase 4)
- FGFR1 (fibroblast growth factor receptor 1)
- PHKG2 (phosphorylase kinase catalytic subunit gamma 2)
- SRPK1 (SRSF protein kinase 1)
- PRKX (protein kinase cAMP-dependent X-linked catalytic subunit)
- SIK2 (salt inducible kinase 2)
- SGK2 (serum/glucocorticoid regulated kinase 2)
- FGFR4 (fibroblast growth factor receptor 4)
- FLT1 (fms related receptor tyrosine kinase 1)
- CAMK2D (calcium/calmodulin dependent protein kinase II delta)
- NEK2 (NIMA related kinase 2)
- CSF1R (colony stimulating factor 1 receptor)
- MARK2 (microtubule affinity regulating kinase 2)
- PIM2 (Pim-2 proto-oncogene, serine/threonine kinase)
- IKBKE (inhibitor of nuclear factor kappa B kinase subunit epsilon)
- PDGFRB (platelet derived growth factor receptor beta)
- MELK (maternal embryonic leucine zipper kinase)
- BRSK1 (BR serine/threonine kinase 1)
- CAMK2G (calcium/calmodulin dependent protein kinase II gamma)
- FLT4 (fms related receptor tyrosine kinase 4)
- PDGFRA (platelet derived growth factor receptor alpha)
- KIT (KIT proto-oncogene, receptor tyrosine kinase)
- PAK4 (p21 (RAC1) activated kinase 4)
- HCK (HCK proto-oncogene, Src family tyrosine kinase)
- PKN2 (protein kinase N2)
- MARK3 (microtubule affinity regulating kinase 3)
- IRAK1 (interleukin 1 receptor associated kinase 1)
- MAP3K20 (mitogen-activated protein kinase kinase kinase 20)
- CSNK1D (casein kinase 1 delta)
- MAP4K2 (mitogen-activated protein kinase kinase kinase kinase 2)
- TYRO3 (TYRO3 protein tyrosine kinase)
- PDPK1 (3-phosphoinositide dependent protein kinase 1)
- STK3 (serine/threonine kinase 3)
- ITK (IL2 inducible T cell kinase)
- MINK1 (misshapen like kinase 1)
- MST1R (macrophage stimulating 1 receptor)
- LIMK1 (LIM domain kinase 1)
- SLK (STE20 like kinase)
- PRKAA1 (protein kinase AMP-activated catalytic subunit alpha 1)
- INSR (insulin receptor)
- KDR (kinase insert domain receptor)
- RET (ret proto-oncogene)
- CLK2 (CDC like kinase 2)
- PRKD2 (protein kinase D2)
- PLK4 (polo like kinase 4)
- MAP4K5 (mitogen-activated protein kinase kinase kinase kinase 5)
- ACVR1 (activin A receptor type 1)
- RPS6KA3 (ribosomal protein S6 kinase A3)
- PRKD3 (protein kinase D3)
- MAP4K4 (mitogen-activated protein kinase kinase kinase kinase 4)
- PRKCD (protein kinase C delta)
- FYN (FYN proto-oncogene, Src family tyrosine kinase)
- CHEK2 (checkpoint kinase 2)
- CDK7 (cyclin dependent kinase 7)
- RPS6KB1 (ribosomal protein S6 kinase B1)
- FLT3 (fms related receptor tyrosine kinase 3)
- BLK (BLK proto-oncogene, Src family tyrosine kinase)
- LRRK2 (leucine rich repeat kinase 2)
- LYN (LYN proto-oncogene, Src family tyrosine kinase)
- NTRK1 (neurotrophic receptor tyrosine kinase 1)
- AXL (AXL receptor tyrosine kinase)
- MAP2K2 (mitogen-activated protein kinase kinase 2)
- CHEK1 (checkpoint kinase 1)
- MAPK10 (mitogen-activated protein kinase 10)
- CLK4 (CDC like kinase 4)
- ROCK2 (Rho associated coiled-coil containing protein kinase 2)
- NTRK3 (neurotrophic receptor tyrosine kinase 3)
- MAPK8 (mitogen-activated protein kinase 8)
- NTRK2 (neurotrophic receptor tyrosine kinase 2)
- SRC (SRC proto-oncogene, non-receptor tyrosine kinase)
- LCK (LCK proto-oncogene, Src family tyrosine kinase)
- TYK2 (tyrosine kinase 2)
- MAP2K1 (mitogen-activated protein kinase kinase 1)
- AURKB (aurora kinase B)
- BTK (Bruton tyrosine kinase)
- ABL1 (ABL proto-oncogene 1, non-receptor tyrosine kinase)
- ALK (ALK receptor tyrosine kinase)
- JAK2 (Janus kinase 2)
- YES1 (YES proto-oncogene 1, Src family tyrosine kinase)
- EGFR (epidermal growth factor receptor)
